NFE2L3 (NFE2 like bZIP transcription factor 3)
Homo sapiens, ChEA3 tissue library, innate immunity

Content: genes co-expressed with the factor in samples of this tissue

Co-expressed genes (300):
PATL1, CD80, APOBEC3A, TBC1D17, GPR141, SAMD9, TOR1B, IFIH1, TFEC, N4BP1, UBE2Z, BRCA2, PARP9, LYN, ARHGEF11, OAS3, TAP2, PARP14, HLA-DPA3, IFIT1, XRN1, XAF1, CXCL11, UGP2, DTX3L,
BLZF1, ZNFX1, TBK1, GPD2, SMCR8, ADAMTS14, CMPK2, TNFSF13B, IL4I1, FUT4, BTN2A1, PLSCR1, SPPL2A, GCH1, APOL3, ADPGK, IL10RA, PIWIL4, UBL4B, TMEM229B, SIGLEC1, JAK2, JADE2, MTF1, TRIM26,
GSAP, SRGN, RNF114, STAT2, APOL6, DDX60, SLFN12, RAB39A, RIGI, SLFN5, GBP3, VRK2, LAP3, RP11-686D22.3, HERC5, PSTPIP2, PIK3AP1, TDRD7, RBM43, GBP1, MICB, CFAP161, SAMD9L, TRPC4AP, TLDC2,
RP11-1036E20.7, MXD1, RANBP3L, CLEC4E, CLEC4F, RGL1, AMBRA1, DDX60L, NMI, SEMA4A, RSAD2, LAMA3, KLHDC7B, IFI44, SLC71A1, XXBAC-BPG541D20.6, PPP1R3D, HBP1, PLEKHG3, CPA3, IFIT3, CMTR1, TRIM31, LILRB1, TRIM14,
GMPR, OAS1, NBN, LILRB4, BTN3A3, IFIT2, ATXN7L1, MOV10, CYLD, CFLAR, ZBP1, PPP1R18, LILRB2, IDO1, GBP4, CCL8, NEMP1, RNF213, PARP12, USP15, RASGRP1, B4GALT1, IKBKE, GBP5, PLEKHF2,
CCL23, TGM1, IL7R, EPSTI1, HESX1, BTN2A3P, KDM6A, PTGER4, CD38, EHD4, CRYBG1, MX2, TRGV5, TMEM50A, TRIM38, TENT2, DSE, TLR8, SMTNL1, USP41P, VCPIP1, TANK, RFFL, NUP62, SLC39A8,
SEMA4D, OAS2, CXCL10, TLR2, XXBAC-BCX360G3.2, XXBAC-BPG554J19.2, SUSD6, ANKRD20A9P, NADK, ELF4, SLC31A2, GVINP1, GS1-114I9.3, STAT1, RIC1, ELF1, NCOA4, C3AR1, BAZ1A, KCNJ2, TBC1D9, SLC9A8, AC013444.1, IFIT5, FBXO39,
GTPBP2, BMAL2, PDCD1LG2, DRAM1, IFI6, DOCK4, PTPRJ, OASL, ABI1, NT5C2, MCTP1, SP140L, C5orf15, NSUN3, PCGF5, OTUD4P1, TRIM5, MORC3, CYTH1, ARSB, PNRC1, TAP1, SNX10, HERC6, LYSMD2,
TMEM106A, CASP4, TRANK1, ESR1, OR8G3, RP11-153M7.1, ADGRE1, RNF19B, MASTL, RP2, CR1L, IFITM3, TMEM62, SIRPA, PSEN1, XXBAC-BPG116M5.17, HELZ2, TRIM34, BLTP3A, IRF2, NCF1, USP18, NR3C1, MCMBP, EIF2AK2,
CHMP5, GAB2, ADAR, RHEBL1, HLA-B, SAMTOR, CASP5, RIN2, DMXL2, CSF2RB, STOM, SAMSN1, LAG3, DHX58, FPR3, CBLN3, STX17, CASP10, CD274, RHBDF2, CLEC6A, RAPGEF2, NCOA7, NCF1B, FNDC3B,
NUP98, KIR2DL4, TMEM268, ZMYND15, TNFSF10, DENND5A, SRGAP2D, TRAPPC10, ACSL1, PTPRC, HCK, NFE2L2, RTP4, BCL2L14, XBP1, NECAP2, RNF144B, BRIP1, GK, TICAM2, LIG4, TNFAIP6, CLEC4D, EDARADD, STX11,
CARD6, SMURF1, MLH1, PDGFRL, ARHGAP31, TRIP12, PARP10, SEC23IP, RUFY4, CASP7, SIAH2, TBC1D30, DCUN1D3, NAT1, MS4A7, TRGV8, TNFAIP3, GTPBP1, C5orf22, LAP3P2, SLC35B3, ISY1-RAB43, TLR1, PI4K2B, AC007395.4
